corticospinal neuron axon guidance through spinal cord
Macaca mulatta, Gene Ontology annotations

The process in which the migration of an axon growth cone of a pyramidal cell that is part of the corticospinal tract is directed after decussation through the spinal cord in response to a combination of attractive and repulsive cues.

Identifier: GO:0021972
Synonyms: corticospinal neuron axon pathfinding through spinal cord
Parent terms: is a axon guidance; part of corticospinal neuron axon guidance
Aspect: biological process
Evidence codes: IEA electronic annotation

Genes annotated directly (1):
- SLIT2 (slit guidance ligand 2): involved in, IEA
